GO term: negative regulation of endocytic recycling
Species: Homo sapiens
Database: Gene Ontology annotations
Description: Any process that stops, prevents or reduces the frequency, rate or extent of endocytic recycling.
Identifier: GO:2001136
Parent terms: is a negative regulation of intracellular transport; is a regulation of endocytic recycling
Regulates: negatively regulates endocytic recycling
Child terms with annotated genes: negative regulation of endosome to plasma membrane protein transport (1)
Aspect: biological process
Evidence codes: IBA biological aspect of ancestor; IMP mutant phenotype

Genes annotated directly (3):
- ARHGAP1 (Rho GTPase activating protein 1): involved in, IMP PMID:16380373; IBA
- ARHGAP8 (Rho GTPase activating protein 8): involved in, IBA
- MTMR4 (myotubularin related protein 4): involved in, IMP PMID:20736309

Further genes annotated to more specific terms (1):
ALDH7A1
